Set: TG(24:1(15Z)/22:6(4Z,7Z,10Z,13Z,16Z,19Z)/20:4(5Z,8Z,11Z,14Z))
Species: Homo sapiens
Database: Harmonizome dataset HMDB Metabolites of Enzymes
Link: http://www.hmdb.ca/metabolites/HMDB52370
Set type: metabolite
Association: protein-metabolite associations by manual literature curation
Measurement: association by literature curation

Genes (34):
- SLC27A1 (solute carrier family 27 member 1)
- DGAT2 (diacylglycerol O-acyltransferase 2)
- LIPG (lipase G, endothelial type)
- LIPF (lipase F, gastric type)
- PLB1 (phospholipase B1)
- PNPLA3 (patatin like domain 3, 1-acylglycerol-3-phosphate O-acyltransferase)
- MOGAT1 (monoacylglycerol O-acyltransferase 1)
- PNPLA4 (patatin like domain 4, phospholipase and triacylglycerol lipase)
- APOC3 (apolipoprotein C3)
- PNLIP (pancreatic lipase)
- PNLIPRP1 (pancreatic lipase related protein 1)
- CPT1B (carnitine palmitoyltransferase 1B)
- CD36 (CD36 molecule (CD36 blood group))
- APOA4 (apolipoprotein A4)
- MOGAT3 (monoacylglycerol O-acyltransferase 3)
- MTTP (microsomal triglyceride transfer protein)
- LPL (lipoprotein lipase)
- MGLL (monoglyceride lipase)
- CEL (carboxyl ester lipase)
- APOA5 (apolipoprotein A5)
- APOA1 (apolipoprotein A1)
- PNLIPRP2 (pancreatic lipase related protein 2 (gene/pseudogene))
- LIPC (lipase C, hepatic type)
- APOB (apolipoprotein B)
- CPT1A (carnitine palmitoyltransferase 1A)
- MOGAT2 (monoacylglycerol O-acyltransferase 2)
- CPT2 (carnitine palmitoyltransferase 2)
- LIPE (lipase E, hormone sensitive type)
- CETP (cholesteryl ester transfer protein)
- APOE (apolipoprotein E)
- DGAT1 (diacylglycerol O-acyltransferase 1)
- CES1 (carboxylesterase 1)
- P4HB (prolyl 4-hydroxylase subunit beta)
- LIPA (lipase A, lysosomal acid type)
